Phenotype: chemical compound accumulation: decreased (tryptophan)
Species: Saccharomyces cerevisiae S288C
Database: Saccharomyces Genome Database phenotype annotations
Parent terms: is a chemical compound accumulation: decreased

Genes whose perturbation gives this phenotype (12):
- NGL1 (RNA exonuclease): null, systematic mutation set PMID:27693354
- RPL31A (60S ribosomal protein eL31 RPL31A): null, systematic mutation set PMID:27693354
- RPL13B (60S ribosomal protein eL13 RPL13B): null, systematic mutation set PMID:27693354
- YPT7 (Rab family GTPase YPT7): null, systematic mutation set PMID:27693354
- PUF6 (Puf6p): null, systematic mutation set PMID:27693354
- VHR2 (Vhr2p): null, classical genetics, minimal media, uptake activity of tryptophan reduced PMID:31954176
- PEP12 (SNAP receptor PEP12): null, systematic mutation set PMID:27693354
- TAF10 (Taf10p): null, systematic mutation set PMID:27693354
- YDR524C-B (uncharacterized protein): null, systematic mutation set PMID:27693354
- YBR085C-A (uncharacterized protein): null, systematic mutation set PMID:27693354
- REX4 (putative 3'-5' exonuclease): null, systematic mutation set PMID:27693354
- DUS3 (tRNA dihydrouridine synthase DUS3): null, systematic mutation set PMID:27693354
